Organism: Rattus norvegicus
Source: Rat Genome Database disease ontology annotations
Evidence codes: ISO sequence orthology

Genes annotated directly (1):
- Lsm11 (LSM11, U7 small nuclear RNA associated): ISO from ClinVar; ISO from OMIM

Disease: Aicardi-Goutieres syndrome 8
A Aicardi-Goutieres syndrome characterized by severe developmental delay and progressive neurologic deterioration ending in premature death and that has material basis in homozygous or compound heterozygous mutation in the LSM11 gene on chromosome 5q33.3.
Identifier: DOID:0061362
Synonyms: AGS8; LSM11-related condition
Parent terms: is a Aicardi-Goutieres syndrome; is a autosomal recessive disease
